Tracheal Stenosis
Homo sapiens, Enrichr library DisGeNET

Set type: genes associated with a disease
Resource: https://www.disgenet.org

Genes (15):
MAP3K7 FLNB HOXD13 TBX4 DHCR7 AFF4 WNT3 ADAMTSL2 EBP RMRP TBX5 TGFB1 FGF10 DRD1 IDUA
